Thyrotoxic periodic paralysis
Homo sapiens, Enrichr library Rare Diseases GeneRIF Gene Lists

Set type: genes associated with a disease
Resource: https://www.ncbi.nlm.nih.gov/gene/about-generif

Genes (13):
- GABRA3 (gamma-aminobutyric acid type A receptor subunit alpha3)
- CACNA1S (calcium voltage-gated channel subunit alpha1 S)
- KCNE3 (potassium voltage-gated channel subfamily E regulatory subunit 3)
- ADRB2 (adrenoceptor beta 2)
- ATP1A1 (ATPase Na+/K+ transporting subunit alpha 1)
- KCNJ2 (potassium inwardly rectifying channel subfamily J member 2)
- SCN4A (sodium voltage-gated channel alpha subunit 4)
- ATP1B1 (ATPase Na+/K+ transporting subunit beta 1)
- KCNJ18 (potassium inwardly rectifying channel subfamily J member 18)
- ATP1B4 (ATPase Na+/K+ transporting family member beta 4)
- ABCC8 (ATP binding cassette subfamily C member 8)
- ATP1A2 (ATPase Na+/K+ transporting subunit alpha 2)
- ATP1B2 (ATPase Na+/K+ transporting subunit beta 2)
